Compound: PD229779
Species: Homo sapiens
Database: Probes & Drugs

Targets (12):
- IMPA1 (inositol monophosphatase 1): biochemical pActivity 4.9
- CYP2D6 (cytochrome P450 family 2 subfamily D member 6 (gene/pseudogene)): biochemical pActivity 5.6
- PTPN11 (protein tyrosine phosphatase non-receptor type 11): biochemical pActivity 5.35
- KDM4E (lysine demethylase 4E): biochemical pActivity 4.45
- HPGD (15-hydroxyprostaglandin dehydrogenase): biochemical pActivity 5.6
- CYP2C9 (cytochrome P450 family 2 subfamily C member 9): biochemical pActivity 4.6
- ALDH1A1 (aldehyde dehydrogenase 1 family member A1): biochemical pActivity 5.1
- CYP1A2 (cytochrome P450 family 1 subfamily A member 2): biochemical pActivity 4.95
- MAPT (microtubule associated protein tau): biochemical pActivity 4.7
- GLA (galactosidase alpha): biochemical pActivity 4.4
- ATM (ATM serine/threonine kinase): biochemical pActivity 4.4
- GAA (alpha glucosidase): biochemical pActivity 4.4
